Cancer cell:Brain
Homo sapiens, Enrichr library CellMarker Augmented 2021

Set type: marker genes of a cell type
Resource: http://biocc.hrbmu.edu.cn/CellMarker/

Genes (97):
ABCE1 ABCF2 ACLY ACTL6A ARHGAP11A ATIC C5orf34 CAD CANX CAPRIN1 CCT3 CCT4 CCT5 CCT6A CCT8 CD44 CDC23 CEP55 CSE1L CTPS1 DARS2 DDX31 DHX9 DROSHA DSCC1
DTL EIF2S1 EXO1 FANCI FARSB FIGNL1 GART GEMIN5 GTF3C4 HEATR1 HSP90AB1 HSP90B1 HSPA9 HSPD1 IARS2 INTS7 IPO5 IPO7 IPO9 KIF11 KIF20A KPNA2 LRPPRC MBTPS2 MCM3
MCM4 MRPL19 MTHFD1 NAT10 NCAPD3 NCAPG2 NDC1 NEMP1 NOC3L NOLC1 NPM1 NSUN2 NUCLEOLIN NUDCD1 NUF2 NUP188 NUP205 PA2G4 PAICS PARP1 PBK PDIA6 PIGW POFUT1 POLA1
POP1 PUS7 RACGAP1 RFC3 RRM1 SMC2 SPDL1 SSRP1 STT3A SUPT16H SYNCRIP TIMELESS TSLIG3A TSR1 URB2 USP14 UTP4 WDHD1 XPO5 XPOT YY2 ZWILCH
